Set: Rosacea
Species: Homo sapiens
Database: Enrichr library PheWeb 2019
Set type: genes mapped to variants associated with a trait
Resource: http://pheweb.sph.umich.edu/

Genes (24):
- AGO2 (argonaute RISC catalytic component 2)
- BOD1L1 (biorientation of chromosomes in cell division 1 like 1)
- CDH9 (cadherin 9)
- EDEM1 (ER degradation enhancing alpha-mannosidase like protein 1)
- EZH2 (enhancer of zeste 2 polycomb repressive complex 2 subunit)
- GCFC2 (GC-rich sequence DNA-binding factor 2)
- GRAMD4 (GRAM domain containing 4)
- HCRTR2 (hypocretin receptor 2)
- HEMK2 (HemK methyltransferase 2, ETF1 glutamine and histone H4 lysine)
- HS6ST1 (heparan sulfate 6-O-sulfotransferase 1)
- MIER2 (MIER family member 2)
- MYO16 (myosin XVI)
- PODXL (podocalyxin like)
- PPP3CA (protein phosphatase 3 catalytic subunit alpha)
- PTPRD (protein tyrosine phosphatase receptor type D)
- RTP4 (receptor transporter protein 4)
- SERINC5 (serine incorporator 5)
- SGCZ (sarcoglycan zeta)
- SUSD1 (sushi domain containing 1)
- TMEM135 (transmembrane protein 135)
- TNFSF13B (TNF superfamily member 13b)
- TRIM60 (tripartite motif containing 60)
- ZFAT (zinc finger and AT-hook domain containing)
- ZNF469 (zinc finger protein 469)
